Organism: Homo sapiens
Source: Harmonizome dataset Pathway Commons Protein-Protein Interactions
Set type: interacting protein
Association: protein-protein associations from low-throughput or high-throughput protein-protein interaction data
Measurement: association by data aggregation

Genes (357):
SNRPB2, HNRNPDL, RPS27, ELAVL1, ASPH, SLIRP, NOC2L, RPL35, NSUN2, UFL1, EFTUD2, HNRNPM, GTPBP10, DDRGK1, LYAR, EPRS1, SLC25A3, ESYT1, ABCD1, MRPL18, MRPL40, PKP3, HNRNPF, KARS1, POLR1A,
DDX1, MRPL41, BCAS2, EMG1, RBM26, FIP1L1, ILF2, RPS13, SRSF11, HNRNPC, UTP23, NAT10, NOP9, EIF3C, RPS8, ATP5F1C, MCM3, NCSTN, ESF1, SDAD1, NUCLEOLIN, SNRPD3, MRPS12, DDX50, KPNA2,
TARS2, CPSF2, SRP9, CDC5L, RPSA, DDX54, SOX15, RPS25, POLRMT, RBM19, RPS4X, RPL38, CNP, POP1, MRPS18B, RPL10, IARS1, CPT1A, RBM15, LARP1, HNRNPU, ANXA2, PRPF6, H1-5, KPNB1,
HNRNPA2B1, MRPS15, SDHA, DDX56, AIMP2, DPY30, H4C6, TRMT6, HNRNPK, RPL22, PRPF4, NCAPD3, DKC1, G3BP1, RPS14, PNPLA6, RPL6, RPS9, PRPF3, CCDC86, RRP12, SYNE1, XRN2, C1QBP, USP10,
EIF3A, RPS15, SART1, IGF2BP3, RPS18, RPS3A, NOC3L, FGFBP1, RPLP2, HNRNPD, HSPA8, CIRBP, DNAJC13, CSTF3, SNRNP200, AKAP8, RPL23A, NARS1, NUDT21, PTCD3, MYBBP1A, GPATCH4, CAPRIN1, GTF3C4, SREK1,
MRPS26, GNL3, NAA38, HPSE, DDX3X, SNRPD1, RPS26, HNRNPA1, RPL27, RPS6, RPL4, RPL27A, DDX47, PUS1, MRPL15, CPSF6, ZNF326, PEX5, RSL1D1, MRPS9, MRPS23, HADHA, RTCB, SERBP1, RBM14,
SFPQ, HSPA9, ESYT2, ILF3, GTF3C1, PEX14, DHX15, USP39, RPL26L1, U2AF2, RPS23, NOP16, SF3B3, LAMA5, FAM120A, RPL3, BMS1, RPL26, PUM3, YWHAZ, HSPA1B, CDC42, LRRC59, PPP1R10, MCM5,
LRPPRC, GRWD1, RBM39, HACD3, HNRNPAB, TSLIG3B, SLTM, SSR4, DNAJC9, RPL5, LARS1, DAP3, PES1, HNRNPA0, DDX27, AIMP1, NOP53, GTF3C2, NOP14, EPB41L1, MICU2, RPS24, EXOSC6, BCLAF1, FBL,
SF3B2, PLK1, PNO1, MARS1, HNRNPH1, FXR1, PRPF19, RPL8, RBM3, SNRPA1, SNRNP70, PRMT1, RPL24, MPHOSPH10, CTCF, MRPS31, RPS15A, PUF60, IQGAP1, POLR1C, ATP5F1A, SGPL1, PABPC1, FMR1, MRPS27,
MOGS, HEXIM1, MRPS28, NIPSNAP1, HNRNPUL2, UBA52, RPS11, RARS1, RPL17, IGF2BP2, TSR1, EXOSC5, ALYREF, MTDH, MARK2, RPL32, HADHB, RPL7A, TFB2M, GTF3C5, ZC3H4, DDX5, TJP1, CPSF1, POLR2E,
NOA1, ZCCHC3, FUS, CKAP4, ATAD3A, DDX18, UTP3, HARS2, MAGT1, NONO, MTREX, PLRG1, UBC, SYNCRIP, NOP56, NAP1L1, TRIM28, DDOST, DHCR24, GNL2, RPL19, TIAL1, DDX21, RPL15, ZFP91,
CAVIN1, MRPS7, LARP4, DHX9, THRAP3, MRPS14, RPS3, RBM42, RTRAF, RPL36, MATR3, RPS2, EIF2S1, PTBP1, YBX3, SLC3A2, TRMT112, DDX28, RPL23, TRMT61A, YWHAQ, SF3B1, RPS28, G3BP2, TAF15,
SNRPC, PABPN1, RPN1, ATP5PD, SRP14, RPL31, BYSL, EIF2S3, POLR1G, SLC1A3, MRPS17, ATP5F1D, RPS7, CAVIN3, KCTD12, RPL18, RPS12, MRPL12, H1-10, HNRNPL, AKAP1, FUBP1, TARDBP, TUBB, DARS1,
HDLBP, ZNF787, EIF3E, RPL21, YBX1, SRPRB, TUFM, UTP14A, RPS10, FAR1, DDX17, SNRPD2, QARS, ZC3HAV1, EWSR1, NOM1, CPSF7, HNRNPA3, DDX6, RBMX, PRKDC, KHSRP, HP1BP3, DAZAP1, RPS29,
PLCD3, MRM1, NOC4L, HNRNPR, RPS17, CALR, TOP1

Set: SLC27A2
solute carrier family 27 (fatty acid transporter), member 2. The protein encoded by this gene is an isozyme of long-chain fatty-acid-coenzyme A ligase family. Although differing in substrate specificity, subcellular localization, and tissue distribution, all isozymes of this family convert free long-chain fatty acids into fatty acyl-CoA esters, and thereby play a key role in lipid biosynthesis and fatty acid degradation. This isozyme activates long-chain, branched-chain and very-long-chain fatty acids containing 22 or more carbons to their CoA derivatives. It is expressed primarily in liver and kidney, and is present in both endoplasmic reticulum and peroxisomes, but not in mitochondria. Its decreased peroxisomal enzyme activity is in part responsible for the biochemical pathology in X-linked adrenoleukodystrophy. Alternatively spliced transcript variants encoding different isoforms have been found for this gene. [provided by RefSeq, Apr 2009] (NCBI Entrez Gene Database, 11001)
Link: http://www.ncbi.nlm.nih.gov/gene/11001
